Structure: anterior macula
Species: Danio rerio
Database: Alliance of Genome Resources curated wild-type expression
Description: Macula that is located in the developing anterior inner ear, and gives rise to the macula utricle. (See Anatomical Atlas entry for sensory patches of the ear by T. Whitfield.)
Identifier: ZFA:0000168
Synonyms: am; anterior sensory patch
Parent terms: is a macula; part of macula communis
Child terms with annotated genes: hair cell anterior macula (20)
Aspect: zebrafish anatomy

Genes expressed here (59):
- adgrg6 (adhesion G protein-coupled receptor G6): (Pharyngula:Prim-5, RNA in situ) PMID:24067352
- aldh1a3 (aldehyde dehydrogenase 1 family, member A3): (Hatching:Long-pec, RNA in situ) PMID:18178530; (Larval:Day 4, RNA in situ) PMID:18178530; 2 more
- ap1b1 (adaptor related protein complex 1 subunit beta 1): (Pharyngula:Prim-5, RNA in situ) PMID:23593334
- atf5a (activating transcription factor 5a): (Larval:Protruding-mouth, RNA in situ) PMID:32663618; (Hatching:Long-pec, RNA in situ) PMID:32663618; 1 more
- atf5b (activating transcription factor 5b): (Larval:Protruding-mouth, RNA in situ) PMID:32663618; (Hatching:Long-pec, RNA in situ) PMID:32663618; 1 more
- atoh1a (atonal bHLH transcription factor 1a): (Hatching:Long-pec, RNA in situ) PMID:23152625; (Pharyngula:Prim-15, RNA in situ) PMID:32338604; 4 more
- atp1b2b (ATPase Na+/K+ transporting subunit beta 2b): (Pharyngula:Prim-5, RNA in situ) PMID:20043901; (Pharyngula:Prim-15, RNA in situ) PMID:20043901; 1 more
- cdh2 (cadherin 2, type 1, N-cadherin (neuronal)): (Hatching:Long-pec, immunohistochemistry) PMID:17158919
- clrn1 (clarin 1): (Larval:Protruding-mouth, immunohistochemistry) PMID:25365995; (Larval:Day 5, RNA in situ) PMID:24045267; 2 more
- cog4 (component of oligomeric golgi complex 4): (Larval:Day 5, RNA in situ) PMID:30290151
- col14a1a (collagen, type XIV, alpha 1a): (Hatching:Long-pec, RNA in situ) PMID:23325806; (Larval:Protruding-mouth, RNA in situ) PMID:23325806; 1 more
- coro1b (coronin, actin binding protein, 1B): (Larval:Day 4, RNA in situ) PMID:17606911
- cttnbp2 (cortactin binding protein 2): (Larval:Day 4, RNA in situ) PMID:17606911
- dacha (dachshund a): (Pharyngula:Prim-15, RNA in situ) PMID:11850192; (Hatching:Long-pec, RNA in situ) PMID:11850192
- dre-mir-182 (microRNA 182): (Hatching:Long-pec, RNA in situ) PMID:20203184
- dre-mir-183 (microRNA 183): (Hatching:Long-pec, RNA in situ) PMID:20203184
- dre-mir-96 (microRNA 96): (Hatching:Long-pec, RNA in situ) PMID:20203184
- eml1 (EMAP like 1): (Larval:Day 4, RNA in situ) PMID:17606911
- epha4b (eph receptor A4b): (Larval:Day 4, RNA in situ) PMID:17606911
- fgf10a (fibroblast growth factor 10a): (Pharyngula:Prim-5, RNA in situ) PMID:20043901; (Pharyngula:High-pec, RNA in situ) PMID:20043901
- fgf17 (fibroblast growth factor 17): (Hatching:Long-pec, RNA in situ) PMID:19562753
- fgf18a (fibroblast growth factor 18a): (Hatching:Long-pec, RNA in situ) PMID:19562753
- fgf18b (fibroblast growth factor 18b): (Hatching:Long-pec, RNA in situ) PMID:19562753
- fgf3 (fibroblast growth factor 3): (Pharyngula:High-pec, RNA in situ) PMID:20043901; (Pharyngula:Prim-5, RNA in situ) PMID:20043901
- fgf8a (fibroblast growth factor 8a): (Pharyngula:Prim-5, RNA in situ) PMID:20043901; (Pharyngula:Prim-5, RNA in situ) PMID:20146251; 2 more
- fgf8b (fibroblast growth factor 8b): (Hatching:Long-pec, RNA in situ) PMID:19562753
- gjb8 (gap junction protein beta 8): (Larval:Day 5, RNA in situ) PMID:19633174; (Larval:Protruding-mouth, RNA in situ) PMID:19132125
- gnav1 (guanine nucleotide binding protein (G protein) alpha v1): (Larval:Protruding-mouth, RNA in situ) PMID:38727814
- hhip (hedgehog interacting protein): (Pharyngula:High-pec, RNA in situ) PMID:19540935
- hint2 (histidine triad nucleotide binding protein 2): (Hatching:Long-pec, RNA in situ) PMID:19320994
- igfbp3 (insulin like growth factor binding protein 3): (Hatching:Long-pec, RNA in situ) PMID:18178530
- kcnd3 (potassium voltage-gated channel subfamily D member 3): (Larval:Day 4, RNA in situ) PMID:17606911
- kcng4b (potassium voltage-gated channel modifier subfamily G member 4b): (Pharyngula:Prim-5, RNA in situ) PMID:38492873
- lhfpl5a (LHFPL tetraspan subfamily member 5a): (Hatching:Long-pec, RNA in situ) PMID:32009898; (Pharyngula:Prim-5, RNA in situ) PMID:32009898
- mir141 (microRNA 141): (Larval:Protruding-mouth, RNA in situ) PMID:25036163
- mybpc3 (myosin binding protein C3): (Larval:Day 4, RNA in situ) PMID:17606911
- myo6b (myosin VIb): (Larval:Day 4, RNA in situ) PMID:17606911
- myo7aa (myosin VIIAa): (Larval:Day 5, RNA in situ) PMID:10958658
- otog (otogelin): (Pharyngula:Prim-5, RNA in situ) PMID:36092694; (Hatching:Long-pec, RNA in situ) PMID:25758224; 1 more
- otomp (otolith matrix protein): (Larval:Day 4, RNA in situ) PMID:21829695; (Hatching:Long-pec, RNA in situ) PMID:36092694
- pcdh10b (protocadherin 10b): (Larval:Day 4, RNA in situ) PMID:17606911
- pgk1 (phosphoglycerate kinase 1): (Pharyngula:Prim-5, RNA in situ) PMID:32338604; (Pharyngula:Prim-25, RNA in situ) PMID:32338604; 1 more
- pink1 (PTEN induced kinase 1): (Hatching:Long-pec, RNA in situ) PMID:19320994
- rbm24a (RNA binding motif protein 24a): (Pharyngula:Prim-5, RNA in situ) PMID:33036919
- rims2a (regulating synaptic membrane exocytosis 2a): (Larval:Day 4, RNA in situ) PMID:17606911
- slc25a25a (solute carrier family 25 member 25a): (Hatching:Long-pec, RNA in situ) PMID:19320994
- slmapb (sarcolemma associated protein b): (Larval:Day 4, RNA in situ) PMID:17606911
- smpx (small muscle protein X-linked): (Pharyngula:Prim-25, RNA in situ) PMID:32197943; (Hatching:Long-pec, RNA in situ) PMID:32197943; 1 more
- sox2 (SRY-box transcription factor 2): (Pharyngula:Prim-5, RNA in situ) PMID:25473832
- stm (starmaker): (Larval:Protruding-mouth, RNA in situ) PMID:14551434; (Larval:Day 4, RNA in situ) PMID:21829695; 1 more
- svila (supervillin a): (Larval:Day 4, RNA in situ) PMID:27415442
- svilc (supervillin c): (Larval:Day 4, RNA in situ) PMID:27415442
- tecta (tectorin alpha): (Pharyngula:Prim-15, RNA in situ) PMID:25473832; (Pharyngula:Prim-15, RNA in situ) PMID:25758224; 1 more
- tectb (tectorin beta): (Larval:Day 5, RNA in situ) PMID:21829695; (Larval:Protruding-mouth, RNA in situ) PMID:21829695; 2 more
- tmem198ab (transmembrane protein 198ab): (Larval:Day 4, RNA in situ) PMID:17606911
- tomt (transmembrane O-methyltransferase): (Pharyngula:Prim-5, RNA in situ) PMID:28534737
- trmu (tRNA 5-methylaminomethyl-2-thiouridylate methyltransferase): (Larval:Day 5, RNA in situ) PMID:30137487
- ush1c (Usher syndrome 1C): (Larval:Protruding-mouth, immunohistochemistry) PMID:21757509; (Larval:Day 5, RNA in situ) PMID:21757509
- wu:fc25e12 (wu:fc25e12): (Larval:Day 4, RNA in situ) PMID:17606911

Further genes annotated to more specific terms (14):
atp2b1a, pdzd7a, pdzd7b, dmxl2, grxcr1a, otofa, tmc2a, macf1a, cd74a, ntrk2b, slc17a8, fscn2b, ddt, ush1ga
